Organism: Mus musculus
Source: Alliance of Genome Resources curated wild-type expression (part 2 of 2)
Aspect: anatomical structure

Genes expressed here, continued:
- Epha3: (TS19, RNA in situ) PMID:25073978; (TS15, RNA in situ) PMID:25073978; 3 more
- Sox10: (TS15, RNA in situ) PMID:26755698
- Ruvbl2: (TS19, RNA in situ) PMID:20059953; (TS15, RNA in situ) PMID:20059953; 1 more
- Gdnf: (TS15, RNA in situ) PMID:8808409
- Kmt5b: (TS19, RNA in situ) PMID:36897941
- Myc: (TS19, RNA in situ) PMID:20059953; (TS17, RNA in situ) PMID:20059953
- Cnot9: (TS17, RNA in situ) PMID:20059953
- Nsun4: (TS17, RNA in situ) PMID:23816522
- Nsun7: (TS17, RNA in situ) PMID:23816522
- Nefm: (TS17, immunohistochemistry) PMID:8224839
- Fzd9: (TS19, RNA in situ) PMID:35831952; (TS15, RNA in situ) PMID:35831952
- Sap30: (TS17, RNA in situ) PMID:20059953
- Hira: (TS16, RT-PCR) PMID:15778864; (TS15, RNA in situ) PMID:9063745; 1 more
- Epha2: (TS13, immunohistochemistry) PMID:8183555; (TS15, immunohistochemistry) PMID:8183555; 2 more
- Ldb2: (TS17, RNA in situ) PMID:20059953
- Ewsr1: (TS17, RNA in situ) PMID:20059953
- Efna1: (TS17, RNA in situ) PMID:16466970
- Pias2: (TS19, RNA in situ) PMID:20059953; (TS17, RNA in situ) PMID:20059953
- Pdlim4: (TS15, RNA in situ) PMID:20059953; (TS17, RNA in situ) PMID:20059953; 1 more
- Rai2: (TS19, RNA in situ) PMID:8314004
- Fzd8: (TS19, RNA in situ) PMID:35831952; (TS19, RNA in situ) PMID:18364260; 2 more
- Gpc2: (TS15, RNA in situ) PMID:17107664; (TS17, RNA in situ) PMID:17107664
- Ofcc1: (TS16, RNA in situ) PMID:19766735
- Fzd3: (TS17, RNA in situ) PMID:35831952; (TS15, RNA in situ) PMID:35831952; 1 more
- Ssbp2: (TS15, RNA in situ) PMID:20059953; (TS17, RNA in situ) PMID:20059953
- Snx3: (TS15, RNA in situ) PMID:20817026; (TS17, RNA in situ) PMID:20817026
- Arid5b: (TS17, RNA in situ) PMID:11404092; (TS16, RNA in situ) PMID:11404092
- Nsun5: (TS17, RNA in situ) PMID:23816522
- Naip1: (TS19, RNA in situ) PMID:11930148
- Wwtr1 (WW domain containing transcription regulator 1): (TS17, RNA in situ) PMID:20059953
- Ptma: (TS17, RNA in situ) PMID:7851522; (TS17, RNA in situ) PMID:20059953; 1 more
- Ets2: (TS17, RNA in situ) PMID:20059953; (TS15, RNA in situ) PMID:20059953
- Papola: (TS17, RNA in situ) PMID:20059953; (TS15, RNA in situ) PMID:20059953
- Dlx2: (TS17, RNA in situ) PMID:7893603; (TS17, RNA in situ) PMID:9187081; 12 more
- Cdc5l: (TS15, RNA in situ) PMID:20059953; (TS19, RNA in situ) PMID:20059953; 1 more
- Sox11: (TS16, RT-PCR) PMID:15778864; (TS15, RNA in situ) PMID:9632656
- Phf1: (TS17, RNA in situ) PMID:20059953; (TS15, RNA in situ) PMID:20059953
- Carm1: (TS15, RNA in situ) PMID:20059953; (TS15, RNA in situ) PMID:19598128; 2 more
- Ebf2: (TS15, RNA in situ) PMID:20059953; (TS17, RNA in situ) PMID:20059953
- Nfyb: (TS17, RNA in situ) PMID:20059953; (TS15, RNA in situ) PMID:20059953; 1 more
- Bmp4: (TS19, RNA in situ) PMID:21968101
- Tecr: (TS19, RT-PCR) PMID:19164599
- Mllt10: (TS19, RNA in situ) PMID:20059953; (TS15, RNA in situ) PMID:20059953; 1 more
- Aimp1: (TS18, RNA in situ) PMID:10878614; (TS15, RNA in situ) PMID:9770485; 1 more
- Nfatc4: (TS17, RNA in situ) PMID:20059953
- Crkl: (TS16, RT-PCR) PMID:15778864
- Trp53: (TS16, RT-PCR) PMID:15778864
- Cdca4: (TS17, RNA in situ) PMID:16546331
- Skil: (TS15, RNA in situ) PMID:20059953
- Nfkbib: (TS15, RNA in situ) PMID:20059953
- Slit1: (TS13, RNA in situ) PMID:10433822; (TS15, RNA in situ) PMID:10433822; 1 more
- Tgfb1: (TS17, RNA in situ) PMID:1373953
- Gata3: (TS16, RNA in situ) PMID:10631184; (TS14, RNA in situ) PMID:10631184
- Tle1: (TS17, RNA in situ) PMID:20059953; (TS15, RNA in situ) PMID:20059953
- Atoh8: (TS17, RNA in situ) PMID:25578518
- Ephb2: (TS15, RNA in situ) PMID:11403717
- Adra2a: (TS19, RNA in situ) PMID:22266179; (TS18, RNA in situ) PMID:9415717; 1 more
- Txnrd2: (TS16, RT-PCR) PMID:15778864
- Sema3a: (TS17, knock-in reporter) PMID:9331345; (TS15, RNA in situ) PMID:37052590
- Hey1 (hairy/enhancer-of-split related with YRPW motif 1): (TS15, RNA in situ) PMID:10588864; (TS13, RNA in situ) PMID:10588864; 1 more
- Mir107: (TS15, RNA in situ) PMID:20558326; (TS17, RNA in situ) PMID:20558326
- Col2a1: (TS18, RNA in situ) PMID:8204907; (TS17, RNA in situ) PMID:12381733; 1 more
- Mef2c (myocyte enhancer factor 2C): (TS16, RT-PCR) PMID:15778864
- Trerf1: (TS17, RNA in situ) PMID:20059953
- Dnajb9: (TS16, RT-PCR) PMID:15778864
- Cdk9 (cyclin dependent kinase 9): (TS15, RNA in situ) PMID:20059953
- Apcdd1: (TS17, RNA in situ) PMID:15465500; (TS19, RNA in situ) PMID:15465500
- Kitl: (TS17, RNA in situ) PMID:7536655
- Fgf8: (TS17, RNA in situ) PMID:9834185
- Adh7: (TS15, RNA in situ) PMID:8621625; (TS13, RNA in situ) PMID:8621625
- Pcgf3: (TS17, RNA in situ) PMID:20059953
- Zfp871: (TS15, RNA in situ) PMID:20059953; (TS17, RNA in situ) PMID:20059953
- Ran: (TS15, RNA in situ) PMID:11900983; (TS16, RNA in situ) PMID:11900983; 2 more
- Ccl21b: (TS19, RT-PCR) PMID:19164599
- Nr0b1: (TS17, RNA in situ) PMID:20059953
- Nfib (nuclear factor I/B): (TS19, RNA in situ) PMID:20059953
- Hivep2 (human immunodeficiency virus type I enhancer binding protein 2): (TS17, RNA in situ) PMID:20059953; (TS15, RNA in situ) PMID:20059953
- Alk (anaplastic lymphoma kinase): (TS19, immunohistochemistry) PMID:16458083; (TS19, RNA in situ) PMID:16458083; 1 more
- Trps1: (TS15, RNA in situ) PMID:20059953; (TS19, RNA in situ) PMID:20059953; 1 more
- Maml1: (TS19, RNA in situ) PMID:15019995; (TS17, RNA in situ) PMID:15019995
- Fscn1: (TS17, RNA in situ) PMID:15465486; (TS15, RNA in situ) PMID:15465486
- Irs4: (TS19, RT-PCR) PMID:19164599
- Dmrtc2: (TS19, RNA in situ) PMID:20059953
- Flrt2: (TS17, RNA in situ) PMID:18448090
- Chst11: (TS16, RNA in situ) PMID:12351172
- Rttn: (TS15, knock-in reporter) PMID:11900971
- Chrdl1: (TS16, RNA in situ) PMID:11118896; (TS15, RNA in situ) PMID:11118896
- Crabp1: (TS15, RNA in situ) PMID:8075432; (TS15, RNA in situ) PMID:9463359; 5 more
- Mir103-1 (microRNA 103-1): (TS15, RNA in situ) PMID:20558326; (TS17, RNA in situ) PMID:20558326
- Cyp26b1: (TS19, RNA in situ) PMID:11520679
- Rbm10: (TS19, RNA in situ) PMID:20451169; (TS17, RNA in situ) PMID:20451169; 1 more
- Snip1: (TS17, RNA in situ) PMID:20059953
- Zfp281: (TS17, RNA in situ) PMID:20059953; (TS15, RNA in situ) PMID:20059953
- Tlx1: (TS16, RNA in situ) PMID:7747804; (TS17, RNA in situ) PMID:7747804; 4 more
- Vasn: (TS17, knock-in reporter) PMID:22426063; (TS17, RNA in situ) PMID:22426063
- Nsmce3: (TS17, RNA in situ) PMID:20059953; (TS15, RNA in situ) PMID:20059953
- Tsc22d1: (TS17, RNA in situ) PMID:20059953; (TS15, RNA in situ) PMID:20059953
- Srsf10: (TS15, RNA in situ) PMID:20059953; (TS17, RNA in situ) PMID:20059953
- Larp1: (TS17, RNA in situ) PMID:10878606
- Pdlim1: (TS17, RNA in situ) PMID:20059953; (TS15, RNA in situ) PMID:20059953
- Hoxb2: (TS15, RNA in situ) PMID:1685117; (TS15, RNA in situ) PMID:33505317; 2 more
- Zfp398: (TS15, RNA in situ) PMID:20059953; (TS17, RNA in situ) PMID:20059953; 1 more
- Zbtb16: (TS17, RNA in situ) PMID:9463359; (TS17, immunohistochemistry) PMID:7892256
- Cited2: (TS15, knock-in reporter) PMID:15750185; (TS17, RNA in situ) PMID:19598128
- Klf4: (TS19, RNA in situ) PMID:20059953; (TS17, RNA in situ) PMID:11741941
- Gabpa: (TS17, RNA in situ) PMID:15656975; (TS15, RNA in situ) PMID:15656975
- Foxc1: (TS15, knock-in reporter) PMID:9635428; (TS19, RNA in situ) PMID:20059953
- Bmpr1a: (TS13, RNA in situ) PMID:19393343
- Sall3: (TS17, RNA in situ) PMID:20059953
- Tfe3: (TS15, RNA in situ) PMID:20059953
- Psmc3: (TS15, RNA in situ) PMID:20059953; (TS17, RNA in situ) PMID:20059953
- Tcf4: (TS19, RNA in situ) PMID:20059953; (TS17, RNA in situ) PMID:20059953
- Osr1: (TS19, RNA in situ) PMID:10473132; (TS17, RNA in situ) PMID:11520675; 1 more
- Phf13: (TS17, RNA in situ) PMID:20059953
- Lhx8: (TS19, RNA in situ) PMID:20059953; (TS17, RNA in situ) PMID:9834185; 1 more
- Kank2: (TS19, RNA in situ) PMID:20059953
- Cdh6: (TS15, RNA in situ) PMID:9486530
- Cad: (TS17, RNA in situ) PMID:22692683
- Phf5a: (TS17, RNA in situ) PMID:20059953; (TS15, RNA in situ) PMID:20059953
- Sgk1: (TS15, RNA in situ) PMID:14613977; (TS13, RNA in situ) PMID:14613977; 1 more
- Hoxa2: (TS16, immunohistochemistry) PMID:30268353; (TS17, RT-PCR) PMID:15634706; 17 more
- Hbegf: (TS15, RNA in situ) PMID:15533812
- Adam12: (TS13, RNA in situ) PMID:9622634; (TS15, RNA in situ) PMID:9622634
- Six4: (TS17, RT-PCR) PMID:15634706
- Pax3: (TS19, RNA in situ) PMID:2022185; (TS15, RNA in situ) PMID:9053326
- Podxl: (TS15, immunohistochemistry) PMID:15701716
- Hmgn2 (high mobility group nucleosomal binding domain 2): (TS17, RNA in situ) PMID:20059953
- Cks2: (TS19, RT-PCR) PMID:19164599
- Erg: (TS17, RNA in situ) PMID:10704859
- Ube2e1: (TS17, RNA in situ) PMID:22783725
- Sox3: (TS16, RT-PCR) PMID:15778864
- Pou3f1: (TS19, RNA in situ) PMID:20059953; (TS17, RNA in situ) PMID:20059953
- Foxa2: (TS16, RT-PCR) PMID:15778864
- Tenm3 (teneurin transmembrane protein 3): (TS17, RNA in situ) PMID:12915301
- Gabpb1 (GA repeat binding protein, beta 1): (TS17, RNA in situ) PMID:15656975; (TS17, RNA in situ) PMID:20059953; 1 more
- Cradd (CASP2 and RIPK1 domain containing adaptor with death domain): (TS17, knock-in reporter) PMID:15865046
- Nsun6: (TS17, RNA in situ) PMID:23816522
- Pias1: (TS15, RNA in situ) PMID:20059953
- Pth: (TS19, RT-PCR) PMID:19164599
- Nedd4: (TS19, RT-PCR) PMID:19164599
- Alyref: (TS15, RNA in situ) PMID:20059953; (TS17, RNA in situ) PMID:20059953
- Lztr1: (TS15, RNA in situ) PMID:14613977
- Ddx20: (TS15, RNA in situ) PMID:20059953; (TS17, RNA in situ) PMID:20059953
- Tgfb1i1: (TS15, RNA in situ) PMID:20059953
- Pclaf: (TS19, RNA in situ) PMID:16815099; (TS17, RNA in situ) PMID:16815099
- Lmo4: (TS15, RNA in situ) PMID:20059953; (TS19, RNA in situ) PMID:20059953; 2 more
- Hif1a: (TS15, RNA in situ) PMID:9545558; (TS17, RNA in situ) PMID:20059953
- Eed: (TS17, RNA in situ) PMID:20059953
- Etv5: (TS15, RNA in situ) PMID:9285689; (TS15, RNA in situ) PMID:20059953; 1 more
- Bnc1: (TS19, RNA in situ) PMID:20059953
- Hlx: (TS17, RNA in situ) PMID:8901056; (TS15, RNA in situ) PMID:8901056
- Tfam: (TS15, RNA in situ) PMID:20059953; (TS17, RNA in situ) PMID:20059953
- Ndn: (TS15, RNA in situ) PMID:20059953; (TS17, RNA in situ) PMID:20059953
- Ppp2r1a: (TS15, RNA in situ) PMID:20059953
- Fzd6: (TS19, RNA in situ) PMID:35831952; (TS15, RNA in situ) PMID:35831952; 2 more
- Rhob: (TS15, RNA in situ) PMID:10906464
- Shh: (TS16, RT-PCR) PMID:15778864; (TS15, RNA in situ) PMID:11532923
- Mab21l1: (TS17, RNA in situ) PMID:10349626; (TS17, RNA in situ) PMID:10556287
- Scmh1: (TS17, RNA in situ) PMID:20059953
- Tox3 (TOX high mobility group box family member 3): (TS17, RNA in situ) PMID:20059953
- Aldh1a2: (TS19, RNA in situ) PMID:9106168; (TS17, RNA in situ) PMID:9106168
- Mafb: (TS19, RT-PCR) PMID:19164599
- Atp5f1a: (TS19, RT-PCR) PMID:19164599
- Tcf7l2: (TS19, RNA in situ) PMID:19303461
- Trim28: (TS15, RNA in situ) PMID:14613977
- Snai1: (TS15, RNA in situ) PMID:20059953; (TS17, RNA in situ) PMID:20059953
- Msx2: (TS15, RNA in situ) PMID:9111364; (TS15, RNA in situ) PMID:11807035; 3 more
- Cdk2: (TS15, RNA in situ) PMID:20059953
- Hmga2: (TS19, RNA in situ) PMID:20059953; (TS17, RNA in situ) PMID:20059953
- Spred2: (TS17, knock-in reporter) PMID:20882678; (TS15, knock-in reporter) PMID:20882678
- Mrpl40: (TS17, RNA in situ) PMID:9790763; (TS15, RNA in situ) PMID:9790763; 1 more
- Irx1: (TS15, RNA in situ) PMID:20059953
- Zfp326: (TS17, RNA in situ) PMID:20059953; (TS15, RNA in situ) PMID:20059953
- Trp63: (TS19, RNA in situ) PMID:21042780; (TS17, RNA in situ) PMID:20059953; 1 more
- Msc: (TS15, RNA in situ) PMID:9767165; (TS17, RNA in situ) PMID:9767165; 1 more
- Wnt11: (TS17, RNA in situ) PMID:8951078; (TS19, RNA in situ) PMID:18364260
- Alx3: (TS17, RNA in situ) PMID:9676189
- Gbx2: (TS15, RNA in situ) PMID:21930923
- Foxp1: (TS17, RNA in situ) PMID:20059953
- Nsun2: (TS15, RNA in situ) PMID:23816522; (TS17, RNA in situ) PMID:23816522
- Pla2g7: (TS19, RT-PCR) PMID:19164599
- Polr2g: (TS17, RNA in situ) PMID:20059953
- Ncor2: (TS19, RNA in situ) PMID:20059953; (TS17, RNA in situ) PMID:20059953; 1 more
- Myo10: (TS15, knock-in reporter) PMID:30679680; (TS13, knock-in reporter) PMID:30679680
- Dlx5: (TS17, RNA in situ) PMID:25889273; (TS17, RNA in situ) PMID:19414008; 17 more
- Prox1 (prospero homeobox 1): (TS15, immunohistochemistry) PMID:31112709; (TS19, immunohistochemistry) PMID:31112709; 1 more
- Sp6 (trans-acting transcription factor 6): (TS17, RNA in situ) PMID:20059953
- Dmpk: (TS18, RNA in situ) PMID:12915312
- Mbnl1: (TS17, RNA in situ) PMID:12915312; (TS19, RNA in situ) PMID:12915312
- Frs2 (fibroblast growth factor receptor substrate 2): (TS19, RNA in situ) PMID:15094036
- Nrf1: (TS17, RNA in situ) PMID:20059953
- Ret: (TS14, RNA in situ) PMID:8306871
- Myf5: (TS19, RNA in situ) PMID:23261931; (TS14, RNA in situ) PMID:1652425
- Ranbp1: (TS16, RT-PCR) PMID:15778864
- Ufd1: (TS16, RT-PCR) PMID:15778864; (TS15, RNA in situ) PMID:10024240; 2 more
- Runx1: (TS17, RNA in situ) PMID:7647375; (TS17, RNA in situ) PMID:20059953
- Dlx3: (TS19, RNA in situ) PMID:7893603; (TS19, RNA in situ) PMID:9226452; 12 more
- Wnt2: (TS19, RNA in situ) PMID:18364260
- Adamts9: (TS19, RNA in situ) PMID:15939373
- Atf1: (TS15, RNA in situ) PMID:20059953; (TS17, RNA in situ) PMID:20059953
- Mid1: (TS19, RNA in situ) PMID:20059953; (TS17, RNA in situ) PMID:9354791; 2 more
- Sox5: (TS17, RNA in situ) PMID:9755172
- Foxj3: (TS17, RNA in situ) PMID:15366017
- Zfp9 (zinc finger protein 9): (TS19, RT-PCR) PMID:19164599
- Vps25: (TS15, RNA in situ) PMID:37573008; (TS17, RNA in situ) PMID:37573008; 1 more
- Arnt: (TS15, RNA in situ) PMID:9545558
- Uhrf1: (TS19, RNA in situ) PMID:20059953; (TS15, RNA in situ) PMID:20059953; 1 more
- Prl8a2 (prolactin family 8, subfamily a, member 2): (TS19, RT-PCR) PMID:19164599
- Med15: (TS19, RNA in situ) PMID:11414760; (TS17, RNA in situ) PMID:11414760
- Pdcd6ip (programmed cell death 6 interacting protein): (TS15, RNA in situ) PMID:37573008; (TS19, RNA in situ) PMID:37573008; 1 more
- Ell2: (TS19, RNA in situ) PMID:20059953
- Wnt7a: (TS19, RNA in situ) PMID:18364260; (TS15, RNA in situ) PMID:35831952
- Kit: (TS17, RNA in situ) PMID:8806824; (TS18, RNA in situ) PMID:7536655
- Ankrd10: (TS17, RNA in situ) PMID:20059953; (TS15, RNA in situ) PMID:20059953
- Nr2f2: (TS15, RNA in situ) PMID:15907456; (TS17, RNA in situ) PMID:20059953; 2 more
- Ttll6: (TS14, RNA in situ) PMID:14613977
- Ccl21a: (TS19, RT-PCR) PMID:19164599
- Pitx1: (TS17, RNA in situ) PMID:12086465
- Tcf3: (TS15, RNA in situ) PMID:20059953; (TS17, RNA in situ) PMID:20059953
- Dlk1: (TS18, RNA in situ) PMID:24860997; (TS16, RNA in situ) PMID:24860997
- Sub1: (TS15, RNA in situ) PMID:20059953; (TS19, RNA in situ) PMID:20059953; 1 more
- Rcor2: (TS17, RNA in situ) PMID:20059953; (TS15, RNA in situ) PMID:20059953
- Vcan: (TS15, RNA in situ) PMID:9486530
- Chmp7: (TS17, RNA in situ) PMID:37573008; (TS15, RNA in situ) PMID:37573008; 1 more
- Thrap3: (TS15, RNA in situ) PMID:20059953
- Plagl1 (pleiomorphic adenoma gene-like 1): (TS18, RNA in situ) PMID:10757814; (TS17, RNA in situ) PMID:11578877
- Wnt3a: (TS15, RNA in situ) PMID:35831952
- Dach1: (TS17, immunohistochemistry) PMID:11025202; (TS18, RNA in situ) PMID:9915577; 1 more
- Hes6: (TS17, RNA in situ) PMID:20059953
- Btg1: (TS17, RNA in situ) PMID:20059953; (TS19, RNA in situ) PMID:20059953
- Zfp105: (TS17, RNA in situ) PMID:20059953; (TS19, RNA in situ) PMID:20059953; 1 more
- Wnt5a: (TS15, RNA in situ) PMID:35831952; (TS19, RNA in situ) PMID:18364260
- Med24: (TS17, RNA in situ) PMID:20059953; (TS15, RNA in situ) PMID:20059953
- Gpc1: (TS17, RNA in situ) PMID:17107664; (TS15, RNA in situ) PMID:17107664
- Gli1 (GLI-Kruppel family member GLI1): (TS15, RNA in situ) PMID:12223417; (TS15, RNA in situ) PMID:20059953; 1 more
- Slc39a5: (TS15, RNA in situ) PMID:14613977
- Fli1: (TS15, RNA in situ) PMID:20059953; (TS17, RNA in situ) PMID:20059953
- Plrg1: (TS17, RNA in situ) PMID:20059953
- Dlx6: (TS17, RT-PCR) PMID:31340933; (TS15, RNA in situ) PMID:9187081; 4 more
- Wnt9b: (TS15, RNA in situ) PMID:35831952
- Sirt3: (TS15, RNA in situ) PMID:20059953
- Spry4: (TS15, RNA in situ) PMID:29964027; (TS15, RNA in situ) PMID:10330503; 4 more
- Dct: (TS18, RNA in situ) PMID:7536655; (TS19, RNA in situ) PMID:7536655
- Hsph1: (TS15, immunohistochemistry) PMID:10378145
- Hgs (HGF-regulated tyrosine kinase substrate): (TS15, RNA in situ) PMID:37573008; (TS17, RNA in situ) PMID:37573008; 1 more

Further genes annotated to more specific terms (74):
- Ccbe1 (collagen and calcium binding EGF domains 1)
- Cd44 (CD44 antigen)
- Cdh11 (cadherin 11)
- Cdkn1a (cyclin dependent kinase inhibitor 1A)
- Chrd (chordin)
- Cracd (capping protein inhibiting regulator of actin)
- Cyp26a1 (cytochrome P450, family 26, subfamily a, polypeptide 1)
- Daam1 (dishevelled associated activator of morphogenesis 1)
- Dag1 (dystroglycan 1)
- Dusp7 (dual specificity phosphatase 7)
- Dusp9 (dual specificity phosphatase 9)
- Ece1 (endothelin converting enzyme 1)
- Efemp1 (epidermal growth factor-containing fibulin-like extracellular matrix protein 1)
- Erbb3 (erb-b2 receptor tyrosine kinase 3)
- Esrp1 (epithelial splicing regulatory protein 1)
- Eya1 (EYA transcriptional coactivator and phosphatase 1)
- Fgf10 (fibroblast growth factor 10)
- Fgf15 (fibroblast growth factor 15)
- Fgf3 (fibroblast growth factor 3)
- Fgf4 (fibroblast growth factor 4)
- Fgfr1 (fibroblast growth factor receptor 1)
- Fgfrl1 (fibroblast growth factor receptor-like 1)
- Fn1 (fibronectin 1)
- Foxi3 (forkhead box I3)
- Foxo1 (forkhead box O1)
- Frzb (frizzled-related protein)
- Fzd2 (frizzled class receptor 2)
- Gad1 (glutamate decarboxylase 1)
- Gal (galanin and GMAP prepropeptide)
- Grk2 (G protein-coupled receptor kinase 2)
- Hacd1 (3-hydroxyacyl-CoA dehydratase 1)
- Hoxb1 (homeobox B1)
- Il17rd (interleukin 17 receptor D)
- Irx3 (Iroquois related homeobox 3)
- Islr (immunoglobulin superfamily containing leucine-rich repeat)
- Islr2 (immunoglobulin superfamily containing leucine-rich repeat 2)
- Jag2 (jagged 2)
- Map3k5 (mitogen-activated protein kinase kinase kinase 5)
- Mki67 (antigen identified by monoclonal antibody Ki 67)
- Mylpf (myosin light chain, phosphorylatable, fast skeletal muscle)
- Myod1 (myogenic differentiation 1)
- Myog (myogenin)
- Nav2 (neuron navigator 2)
- Nbl1 (NBL1, DAN family BMP antagonist)
- Nkx2-3 (NK2 homeobox 3)
- Nog (noggin)
- Nrp2 (neuropilin 2)
- Olfm1 (olfactomedin 1)
- P2rx3 (purinergic receptor P2X, ligand-gated ion channel, 3)
- Pax9 (paired box 9)
- Pcdh19 (protocadherin 19)
- Plet1 (placenta expressed transcript 1)
- Plpp3 (phospholipid phosphatase 3)
- Pou4f1 (POU domain, class 4, transcription factor 1)
- Prdm1 (PR domain containing 1, with ZNF domain)
- Ptch1 (patched 1)
- Ptprm (protein tyrosine phosphatase receptor type M)
- Rbm24 (RNA binding motif protein 24)
- Rhox4b (reproductive homeobox 4B)
- Scube3 (signal peptide, CUB domain, EGF-like 3)
- Sema3d (sema domain, immunoglobulin domain (Ig), short basic domain, secreted, (semaphorin) 3D)
- Sema3f (sema domain, immunoglobulin domain (Ig), short basic domain, secreted, (semaphorin) 3F)
- Slit2 (slit guidance ligand 2)
- Sox12 (SRY (sex determining region Y)-box 12)
- Sox2 (SRY (sex determining region Y)-box 2)
- Sox4 (SRY (sex determining region Y)-box 4)
- Sp5 (trans-acting transcription factor 5)
- Spry2 (sprouty RTK signaling antagonist 2)
- Tes (testin LIM domain protein)
- Tfap2c (transcription factor AP-2, gamma)
- Tle4 (transducin-like enhancer of split 4)
- Traf4 (TNF receptor associated factor 4)
- Trim71 (tripartite motif-containing 71)
- Zfp704 (zinc finger protein 704)

Structure: 2nd branchial arch
Identifier: EMAPA:16272
Parent terms: part of branchial arch
Child terms with annotated genes: 2nd branchial membrane (3); 2nd branchial pouch (39); 2nd branchial arch ectoderm (40); 2nd branchial arch endoderm (7); 2nd branchial arch mesenchyme (105); 2nd branchial groove (20); 2nd branchial arch epithelium (4)
